DBNL
Homo sapiens, miEAA, NPInter precursor

microRNAs (3):
hsa-mir-150, hsa-mir-206, hsa-mir-222
